Organism: Homo sapiens
Source: Harmonizome dataset HPO Gene-Disease Associations
Set type: phenotype
Association: gene-phenotype associations by mapping disease genes to disease phenotypes
Measurement: association by data aggregation

Genes (1):
- CYP27A1 (cytochrome P450 family 27 subfamily A member 1)

Gene set: emg: axonal abnormality
Electromyographic (EMG) findings characteristic of axonal neuropathy, with normal or slightly decreased nerve conduction velocities, normal or slightly prolonged distal latencies, but significantly reduced motor potentials and sensory amplitudes. There may be spontaneous activity upon needle EMG studies, such as increased insertional activity, positive sharp waves, and fibrillation potentials. (Human Phenotype Ontology, HP_0003482)
Link: http://compbio.charite.de/hpoweb/showterm?id=HP:0003482
